# CTDK-1 complex

Organism: Homo sapiens
Source: Enrichr library Jensen COMPARTMENTS
Set type: proteins located in a subcellular compartment
Resource: http://compartments.jensenlab.org/

Genes (70):
- ABCC3 (ATP binding cassette subfamily C member 3)
- ACP5 (acid phosphatase 5, tartrate resistant)
- ADAMTS5 (ADAM metallopeptidase with thrombospondin type 1 motif 5)
- BLK (BLK proto-oncogene, Src family tyrosine kinase)
- CALCR (calcitonin receptor)
- CCL1 (C-C motif chemokine ligand 1)
- CCNC (cyclin C)
- CCNK (cyclin K)
- CD226 (CD226 molecule)
- CDK12 (cyclin dependent kinase 12)
- CDK13 (cyclin dependent kinase 13)
- CDK9 (cyclin dependent kinase 9)
- CLEC14A (C-type lectin domain containing 14A)
- CNTN5 (contactin 5)
- CRKL (CRK like proto-oncogene, adaptor protein)
- CSF3R (colony stimulating factor 3 receptor)
- CSK (C-terminal Src kinase)
- CSNK2B (casein kinase 2 beta)
- CTDP1 (CTD phosphatase 1)
- CTSK (cathepsin K)
- CTSS (cathepsin S)
- DEFA1 (defensin alpha 1)
- DEFA1B (defensin alpha 1B)
- DEFA3 (defensin alpha 3)
- ELP3 (elongator acetyltransferase complex subunit 3)
- EPX (eosinophil peroxidase)
- FYB1 (FYN binding protein 1)
- H2BC21 (H2B clustered histone 21)
- HK1 (hexokinase 1)
- ITK (IL2 inducible T cell kinase)
- JAG2 (jagged canonical Notch ligand 2)
- JAK3 (Janus kinase 3)
- LCP2 (lymphocyte cytosolic protein 2)
- LPO (lactoperoxidase)
- LYN (LYN proto-oncogene, Src family tyrosine kinase)
- MATK (megakaryocyte-associated tyrosine kinase)
- MMP9 (matrix metallopeptidase 9)
- NEDD4L (NEDD4 like E3 ubiquitin protein ligase)
- NR5A1 (nuclear receptor subfamily 5 group A member 1)
- NUP133 (nucleoporin 133)
- NUP160 (nucleoporin 160)
- NUP188 (nucleoporin 188)
- NUP35 (nucleoporin 35)
- PAG1 (phosphoprotein membrane anchor with glycosphingolipid microdomains 1)
- PLCB1 (phospholipase C beta 1)
- POLR2A (RNA polymerase II subunit A)
- POLR2B (RNA polymerase II subunit B)
- PYCR1 (pyrroline-5-carboxylate reductase 1)
- RASGRF2 (Ras protein specific guanine nucleotide releasing factor 2)
- RPAP2 (RNA polymerase II associated protein 2)
- RRS1 (regulator of ribosome synthesis 1)
- SETD1A (SET domain containing 1A, histone lysine methyltransferase)
- SETD2 (SET domain containing 2, histone lysine methyltransferase)
- SHC1 (SHC adaptor protein 1)
- SIRPA (signal regulatory protein alpha)
- SOCS1 (suppressor of cytokine signaling 1)
- SRC (SRC proto-oncogene, non-receptor tyrosine kinase)
- SUPT4H1 (SPT4 homolog, DSIF elongation factor subunit)
- SUPT5H (SPT5 homolog, DSIF elongation factor subunit)
- SUPT6H (SPT6 homolog, histone chaperone and transcription elongation factor)
- TAF1 (TATA-box binding protein associated factor 1)
- TCEA1 (transcription elongation factor A1)
- TCEA2 (transcription elongation factor A2)
- TCEA3 (transcription elongation factor A3)
- TNFRSF11A (TNF receptor superfamily member 11a)
- TPO (thyroid peroxidase)
- TRIT1 (tRNA isopentenyltransferase 1)
- TRPA1 (transient receptor potential cation channel subfamily A member 1)
- TRPV4 (transient receptor potential cation channel subfamily V member 4)
- ZNF512 (zinc finger protein 512)
